# SUMO-targeted ubiquitin ligase complex

Organism: Schizosaccharomyces pombe
Source: Gene Ontology annotations
Aspect: cellular component
Evidence codes: IPI physical interaction

A nuclear ubiquitin ligase complex that specifically targets SUMOylated proteins; the complex is formed of homodimers or heterodimers of RNF4 family ubiquitin ligases and is conserved in eukaryotes.

Genes annotated directly (3):
- rfp1 (SUMO-targeted ubiquitin-protein ligase subunit Rfp1): part of, IPI with slx8 PMID:17762865; IPI with slx8 PMID:28552615
- rfp2 (SUMO-targeted ubiquitin-protein ligase subunit Rfp2): part of, IPI with slx8 PMID:17762865; IPI with slx8 PMID:28552615
- slx8 (SUMO-targeted ubiquitin-protein ligase E3 Slx8): part of, IPI with rfp1 PMID:17762865; IPI with rfp2 PMID:17762865; IPI with rfp1 PMID:28552615; IPI with rfp2 PMID:28552615

Identifier: GO:0033768
Parent terms: is a nuclear ubiquitin ligase complex
